HCC1359
Homo sapiens, Harmonizome dataset DepMap CRISPR Gene Dependency

Link: https://depmap.org/portal/cell_line/ACH-000901
Set type: cell line
Association: gene-cell line associations by sensitivity of cell line to gene knockdown
Measurement: relative cell proliferation

Genes (157):
IL1R1, SUSD2, PPM1F, MYD88, AIFM3, SLC25A37, RIMBP3, TAT, LZTR1, VPREB1, CRYBB2, SLC7A4, GAL3ST3, EPAS1, SMARCA2, GSTT2B, IL1RAP, CLDN3, CHCHD10, PRDX1, PLAAT3, MIF, TOP3B, C22orf15, DAGLA,
SPECC1L, CCDC116, BATF2, LHFPL7, COMT, GP1BB, GSC2, VEGFB, ALPI, LRRC32, RAB3IL1, SPTBN2, SLC22A25, SLC6A8, KCNK7, SYT7, FGFR1, RNH1, CDC42BPG, MAP4K2, PLAAT5, ZFPL1, TACR2, PDLIM2, TMUB2,
PYGM, ZNF280B, ASPM, ZNF623, TUBA8, YIF1A, TSSK2, DNAJC22, LYPD2, FITM2, OR2L3, GPR137, STARD10, ZSWIM3, FRY, GFAP, YPEL1, CLTCL1, CGA, DERL3, C8orf82, EHBP1L1, LRRC14, DDX19A, GPC2,
PTPN20, PAPOLA, NAALADL1, G6PD, VPS37D, RENBP, NUDT22, BRICD5, CIMIP2C, FADS1, SLC25A45, BCAP31, NAA40, OR1G1, TMEM210, FBXO42, CACNG1, MTUS1, MAP1LC3C, C11orf68, CATSPERH, IGFL4, SCRIB, GPIHBP1, TKTL1,
HEXIM2, PPP2R2A, FAM89B, EPHA5, ADAM11, JAG2, MMP11, CKAP2, TRIM72, ZNF280A, SAXO4, PRCD, AP5B1, ZNF727, BGN, SAMD10, CATSPER1, DPP3, MPPE1, RHOXF2B, CATSPERQ, GFUS, RCOR2, GPR84, OR8H1,
PRB2, URAD, GGT5, STON1, CCDC6, TMEM138, BICDL2, LIN37, SMOX, GRK3, NPAS4, MED12L, ADISSP, OR11L1, SLC35B2, POTED, CTSW, DEF6, TUBA3C, CEP295NL, SIPA1, HOXA2, TBX10, USP19, SLC22A6,
SDF2L1, OR2AE1, DGKD, DUSP9, USP18, GLYAT, ARHGAP39
